Organism: Candida albicans SC5314
Source: Gene Ontology annotations
Aspect: molecular function
Evidence codes: IEA electronic annotation

Genes annotated directly (1):
- NTG1: enables, IEA

GO term: 5-formyluracil DNA N-glycosylase activity
Catalysis of the removal of 5-formyluracil bases by cleaving the N-C1' glycosidic bond between the oxidized pyrimidine and the deoxyribose sugar.
Identifier: GO:0034042
Synonyms: 5-foU DNA N-glycosylase activity
Parent terms: is a oxidized pyrimidine nucleobase lesion DNA N-glycosylase activity
